Organism: Homo sapiens
Source: Harmonizome dataset HuGE Navigator Gene-Phenotype Associations
Set type: phenotype
Association: gene-phenotype associations by automated GWAS curation
Measurement: genetic association by text-mining

Genes (165):
WDR27, CD163, TIRAP, SFTPD, CLEC7A, RAPH1, MBL2, ICOS, CFH, IL10, CD58, IL22RA2, IFNGR2, MAP2K4, SERPINE1, DEXI, LGMN, MAP2K3, TLR4, IRAK3, STAT4, IL15RA, IL12RB2, STAT3, PARP1,
TGFB1, MIF, AKT1, CD86, DCPS, ZAP70, CR2, IFNAR2, IL1R1, TNFSF13, TRAF3, TRAF6, TAF1, TLR3, TAPBP, CARD8, IL1A, OAS1, RASSF5, ITGAL, TNFSF8, ITGB2, NFKB1, CSF2, CEACAM6,
IL4, ICOSLG, TNFRSF17, RFXAP, CD28, IL12RB1, AGTR1, GNB3, NFKBIE, CISH, CD69, HLA-DPB1, TLR7, TNF, FCGR2A, IRF1, ADRB1, JAK1, GPNMB, CD70, TLR8, TMEM37, IL5RA, IL15, TNFSF13B,
TNFRSF8, BAG6, IL33R, FCGR2B, TONSL, MX1, DEFB1, IL26, CD44, SPI1, IRF4, MS4A4A, IL1RN, IL10RA, JAK3, IFNL3, AICDA, TRAF5, RAG1, FAS, ADD1, CD22, PTPRC, FCGR3B, IFNL1,
TAP2, IL22RA1, NOTCH4, CIITA, IRAK4, ACE, DEFA4, SERPING1, IL22, IFNG, FCGR3A, CCHCR1, RAG2, AGT, FOXRED1, IL4R, C6, LTA, IL7, IL19, CXCR5, MAP2K6, ADRB2, LST1, IFNGR1,
XBP1, CRP, IL1B, PTPN22, IL36R, IL7R, IL1R2, TAP1, RFX5, TOLLIP, TNFSF4, PRDM1, NFKBIA, CD40LG, FCGR2C, CTLA4, IL6, C3, CD5, BCL6, PROC, CDC42, CFHR3, CD80, TLR2,
IFNLR1, NFKBIL1, TBX21, MAPK8, PAX5, GATA3, IL10RB, BTK, RANGAP1, IFNAR1, STAT1, MS4A1, CEACAM1, CD14, TNFRSF1B

Gene list: Meningococcal Infections
Infections with bacteria of the species NEISSERIA MENINGITIDIS. (Experimental Factor Ontology, EFO_0004249)
